Organism: Homo sapiens
Source: MSigDB 2026.2.Hs, Human Phenotype Ontology

Members (12):
ABCA4, CABP4, CACNA1F, CACNA2D4, CFAP20, CFAP418, CLN3, GRK1, LRIT3, RLBP1, RS1, SAG

Gene list: HP_ABNORMAL_DARK_ADAPTED_ELECTRORETINOGRAM
Abnormal dark-adapted electroretinogram. An electroretinographic anomaly detected by dark-adapted full-field ERG. The dark adapted ERG targets rod-pathway function. [PMID:10532405]
Exact source: HP:0030469
